purine nucleobase biosynthetic process (GO:0009113)
Homo sapiens, miEAA, GO Annotations indirect mature

microRNAs (224):
hsa-miR-3120-5p, hsa-miR-924, hsa-miR-155-5p, hsa-miR-136-5p, hsa-miR-4265, hsa-miR-3613-3p, hsa-miR-6734-5p, hsa-miR-34b-3p, hsa-miR-1292-3p, hsa-miR-6512-3p, hsa-miR-6766-3p, hsa-miR-372-5p, hsa-miR-4445-5p, hsa-miR-1304-5p, hsa-miR-4662a-3p, hsa-miR-485-5p, hsa-miR-4282, hsa-miR-1245a, hsa-miR-3177-5p, hsa-miR-224-3p, hsa-miR-7114-5p, hsa-miR-18a-3p, hsa-miR-4428, hsa-miR-627-5p, hsa-miR-218-5p,
hsa-miR-6511a-5p, hsa-miR-582-5p, hsa-miR-3929, hsa-miR-6500-3p, hsa-miR-203a-5p, hsa-miR-4311, hsa-miR-6729-5p, hsa-miR-34c-5p, hsa-miR-4269, hsa-miR-6808-5p, hsa-miR-4435, hsa-miR-4781-3p, hsa-miR-6771-5p, hsa-miR-8081, hsa-miR-6513-3p, hsa-miR-1305, hsa-miR-101-3p, hsa-miR-4267, hsa-miR-486-3p, hsa-miR-4725-3p, hsa-miR-508-3p, hsa-miR-548e-3p, hsa-miR-6849-3p, hsa-miR-4786-5p, hsa-miR-3921,
hsa-miR-607, hsa-miR-579-3p, hsa-miR-193b-3p, hsa-miR-4258, hsa-miR-320a-3p, hsa-miR-4322, hsa-miR-4782-3p, hsa-miR-449a, hsa-miR-3184-5p, hsa-miR-7703, hsa-miR-8079, hsa-miR-383-3p, hsa-miR-6746-5p, hsa-miR-2861, hsa-miR-6840-3p, hsa-miR-548s, hsa-miR-548f-5p, hsa-miR-625-5p, hsa-miR-3170, hsa-miR-6821-5p, hsa-miR-197-3p, hsa-miR-4763-5p, hsa-miR-4296, hsa-miR-1910-3p, hsa-miR-6893-5p,
hsa-miR-6732-5p, hsa-miR-635, hsa-miR-615-3p, hsa-miR-1827, hsa-miR-3189-3p, hsa-miR-4716-5p, hsa-miR-548f-3p, hsa-miR-6774-5p, hsa-miR-548a-3p, hsa-miR-3174, hsa-miR-4251, hsa-miR-4743-3p, hsa-miR-4701-5p, hsa-miR-20b-3p, hsa-miR-6735-3p, hsa-miR-7977, hsa-miR-365b-5p, hsa-miR-23a-3p, hsa-miR-5196-5p, hsa-miR-7155-3p, hsa-miR-5680, hsa-miR-186-5p, hsa-miR-6715b-5p, hsa-miR-19b-3p, hsa-miR-125b-5p,
hsa-miR-4649-5p, hsa-miR-664b-3p, hsa-miR-378a-5p, hsa-miR-4722-5p, hsa-miR-548aj-5p, hsa-miR-6089, hsa-miR-365a-5p, hsa-miR-6888-3p, hsa-miR-548az-3p, hsa-miR-4740-3p, hsa-miR-3187-3p, hsa-miR-4778-5p, hsa-miR-550b-3p, hsa-miR-134-3p, hsa-miR-4302, hsa-miR-5586-5p, hsa-miR-548aw, hsa-miR-4714-5p, hsa-miR-939-3p, hsa-miR-6761-5p, hsa-miR-5192, hsa-miR-6890-5p, hsa-miR-212-5p, hsa-miR-500b-3p, hsa-miR-92a-3p,
hsa-miR-4686, hsa-let-7a-5p, hsa-miR-505-3p, hsa-miR-3612, hsa-miR-4726-3p, hsa-let-7c-3p, hsa-miR-1268b, hsa-miR-373-5p, hsa-miR-665, hsa-miR-616-5p, hsa-miR-10b-5p, hsa-miR-4653-5p, hsa-miR-335-3p, hsa-miR-6780b-5p, hsa-miR-515-5p, hsa-miR-193b-5p, hsa-miR-4278, hsa-miR-4695-5p, hsa-miR-636, hsa-miR-6778-3p, hsa-miR-5194, hsa-miR-940, hsa-miR-3199, hsa-miR-3977, hsa-miR-4327,
hsa-miR-7151-3p, hsa-miR-519e-5p, hsa-miR-650, hsa-miR-1268a, hsa-miR-655-5p, hsa-miR-4478, hsa-miR-6738-5p, hsa-miR-4477a, hsa-miR-661, hsa-miR-4649-3p, hsa-miR-508-5p, hsa-miR-2467-3p, hsa-miR-6794-5p, hsa-miR-548g-3p, hsa-miR-3614-5p, hsa-miR-4329, hsa-miR-4716-3p, hsa-miR-124-3p, hsa-miR-4271, hsa-miR-6855-5p, hsa-miR-921, hsa-miR-6807-5p, hsa-miR-5701, hsa-miR-6884-5p, hsa-miR-4793-3p,
hsa-miR-766-3p, hsa-miR-4486, hsa-miR-6499-3p, hsa-miR-4641, hsa-miR-449b-5p, hsa-miR-6821-3p, hsa-miR-5696, hsa-miR-4725-5p, hsa-miR-548x-5p, hsa-miR-6805-5p, hsa-miR-122-3p, hsa-miR-548c-3p, hsa-miR-3130-3p, hsa-miR-7107-5p, hsa-miR-423-5p, hsa-miR-7160-5p, hsa-miR-6790-3p, hsa-miR-548g-5p, hsa-miR-371a-5p, hsa-miR-34a-5p, hsa-miR-4747-5p, hsa-miR-4252, hsa-miR-423-3p, hsa-miR-371b-5p, hsa-miR-1914-3p,
hsa-miR-4257, hsa-miR-937-5p, hsa-miR-4533, hsa-miR-1234-3p, hsa-miR-1468-3p, hsa-miR-548ar-3p, hsa-miR-588, hsa-miR-4284, hsa-miR-522-3p, hsa-miR-3136-3p, hsa-miR-6720-5p, hsa-miR-8052, hsa-let-7e-5p, hsa-miR-4768-3p, hsa-miR-10a-5p, hsa-miR-19a-3p, hsa-miR-4438, hsa-miR-219a-5p, hsa-miR-30a-5p, hsa-miR-6516-3p, hsa-miR-890, hsa-miR-4537, hsa-miR-24-3p, hsa-miR-769-5p
